# medial subdivision of central nucleus

Organism: Homo sapiens
Source: Harmonizome dataset Allen Brain Atlas Prenatal Human Brain Tissue Gene Expression Profiles
Set type: tissue
Association: gene-tissue associations by differential expression of gene across tissues
Measurement: gene expression by microarray

High expression (854):
CNGB3 VAPB TPSG1 CD99P1 SULT2B1 FGF23 FOXRED1 COPS6 IVL CTSA PAX9 SDC3 AHCYL1 MT1A ZNF57 MEOX1 AP3M2 LOC51145 TMEM207 MT1L MT1H ATP6V1F ACBD7 ANKRD40 NDUFB2
SNX3 DIRAS3 NFKB2 MRPL37 MYL11 CISD2 LOC644852 PRAMEF1 GPRASP2 TEX38 METTL6 PSMB2 TAF13 MT1X WASL KLK5 GOLM2 TEX29 ACTL8 CAMKMT HPR SLCO1B7 KLRD1 MT1G VIPR1
NRN1L ATP6AP1 CYGB GDF3 COPS7A ATP6V0A1 SLITRK2 NDUFB9 NPRL3 SCAMP5 ENTPD6 LOC441268 SST KRTAP9-3 MT3 DAD1 TEX46 MT1E CABS1 FAM131C PMS2P1 HSD17B6 EID1 FBXO47 MT2A
ZMAT3 MT1B PTPN20 ANO5 BAIAP3 AZGP1 GJB6 GNA12 CRTAM OR8D4 NPY PSMD4 RAD51AP2 PRNP HSP90B1 CHIC1 POLR2F IGSF1 AGXT2 SOX10 NAA10 LSM3 SYT10 CD99L2 NDRG2
SPINK1 USP5 SLC7A3 TMEM130 NDRG3 GDAP1 TMED5 JAKMIP1 PPIAL4A RANGAP1 CEACAM4 KRT5 HYOU1 ATP13A5 SCN5A SLC12A5 HIGD1C LOC729839 SEPTIN8 KDM2A SPACA5 MRPL20 CIPC RBMXL2 DPPA2
CLCN7 MREG SMOX ADAM2 HOXB9 PSAP GLYATL1 CPLX4 POGLUT3 CLC ABTB3 TLCD4 ACTR2 LURAP1 VSNL1 CA4 CARD18 ZPLD1 CRMA TRIM44 UBTD1 NRDE2 PDIA3 PASD1 ACOT6
TRDN PELP1 SV2A SEC14L2 BCHE NHERF4 SLC7A10 SLC12A4 FAM238C PPIL1 CYP46A1 PRODH POSTN SNRNP25 SDS CCDC106 WNT1 NLGN4X WASHC2C COL28A1 CNST CSRP3 NTRK2 KCNJ1 SMIM10L2B
UAP1L1 TSC22D4 SPMIP2 MT1M HHIP-AS1 SLC23A2 HHIP CYP19A1 CPO NTRK1 HK3 LOC389834 NFE2L1 TMC4 MMP21 RHBDD2 TUBG2 ANKRD42 FEZF1 ALDOB PCDH11Y GPHRB DBI B3GNT1 ARMC8
NTSR2 DCUN1D1 SLC6A1 ATP1A2 TMEM135 ARHGAP36 ESR1 KCTD21 BOLA1 GPC5 CROT ACER3 SPIDR MAP1A LY6H MMP10 LRRC8D TTC19 GNPTG SYPL2 PRSS30P ZDHHC17 XKR9 FERMT3 CC2D2B
ASPH AIFM3 PEG3 KIFC2 FLJ25758 CLCN6 M1AP LOC728673 MOB3A PTGES2 POLR2L HSPA2 CT45A1 PRIMA1 SH2D3C SAFB RGS13 ANKRD20A9P PRUNE1 OXCT1 MYH7B TXNRD3 SARAF GBX2 TBC1D32
MARS2 SAE1 CEACAM21 NDUFA12 LOC645166 ASIC1 RIDA MROH2A CCDC39 CEP72 EPCIP ADPRHL1 PER3 DGKK PKD2L2 PDHB BTD OLIG3 SLC52A2 PTH KY ACSL6 UQCC2 GPRASP1 ALOX12
SLC9A8 ZFYVE21 PAQR3 TLCD1 LGALS7 KLRB1 SCN2B SMIM24 IGSF11 OR1L6 GABRE NDRG4 PARK7 CRYBA4 PLSCR4 CD81 ASH1L LINC00470 BRSK1 HRH4 SLC39A7 CLTC FBXL21P KIF26B PGP
NCAM2 PKIA DBNDD2 MAEL PCSK1N NCMAP PPP3R1 PAQR9 NANOGNB LAMP1 SPINT2 CD274 PPP1R2 DEF6 DNAAF1 NAA60 CABP1 PTPRE DNAJB13 AADAC PMS2P2 CP DNAJC11 HDAC11 RXRG
IFIT3 DCAF8 TTPAL NIPAL3 STYK1 OR52N2 NDUFC1 NKAIN3 MID2 ADH1A MEOX2 IFITM10 ACOT2 ELK1 SCGB2A1 LINC00029 GLYATL2 CAMTA1 ANKRD19P MLF2 LHX8 SGCZ SLC22A17 C17orf67 CLDN17
IL36G TSPAN3 NPTN GNRH1 SAMSN1 ERICH2 NAPA NOD2 SNHG32 TIMM22 ARG2 PTGR3 C16orf82 ASB2 INPP5E PDE11A CRELD1 CA7 CST3 GLIPR1L2 PLD3 APLP2 LOC339803 CMTR1 INPP5J
CSPG5 SELENOV CASR IL17RB PTPN18 SLC6A11 KANK1 FCGR3B CLTB BARHL2 RAB40AL PPP1R36 TRIML2 GRB10 FICD ZFP42 SLCO1B1 SCYL2 CCDC190 PNLDC1 FGF10 TRIM43 EIF2AK2 B3GAT3 DNAJC5
PACSIN1 KLHL10 YWHAEP5 GRIK1 HSPA1A GPR26 WEE2-AS1 MRPL57 GRAMD2B TENT5A EPS8L2 HSPD1 F2RL2 ETFBKMT ADCY9 ARHGEF4 NOS2 MTM1 TMEM59L AMDHD1 SURF6 DDRGK1 LAMTOR4 SLC43A2 SFRP5
GNAT1 SLC25A18 VAV1 OR9G9 KCNN1 PLEKHB1 IGIP LOC145837 DCXR BEND6 NOS1 GABRR1 CHKA HLCS SAMD12 ZNF366 CNTN2 GORAB HSPH1 CLEC1A GRM8 ELOC MEPE PDPR CALCR
C5orf47 ECEL1 PRRG1 SLC9D1 TMEM233 MROH3P MDM4 DHRS7B INPP4A SUMF2 KCTD3 MCEMP1 UBR1 SLC12A1 SLC35F4 PREPL GLYR1 TRAF3IP2 ZNF672 ASH1L-AS1 KRT6C SDHB SLC15A2 SCT C9orf152
MANSC1 KLK4 CHST6 RAB5A ACY3 NRXN2 GRAMD1C TMEM170A AGBL4 ACP2 USP22 ZDHHC20 DUSP13B TTYH1 EDIL3 GIPC1 IRF5 TTL CENPT RHBDF1 ARMC2 NCOA7 ATP6V1H FIBIN HNRNPM
TRHDE NICN1 KLF15 BOD1L1 CHAC2 SOD1 LAMTOR1 ATP13A4 CERS3 EGFL7 CPNE2 CRAT CLEC16A PPM1B TLL2 ZNF80 NECTIN1 NTS PRR18 SNAPC5 BAIAP2L2 DAGLA SPCS1 RAPGEF4 MEGF8
ZNF513 SIRT2 MAB21L1 ZNF599 ATP1B2 CDKL4 LPCAT4 CERT1 ARF3 CYP2C18 ASPSCR1 CITED1 LYPD1 AGMO LYRM9 NECAB2 SPANXB1 DNAJC24 TERF2IP METTL16 ALDOC TDRD1 PDSS2 BCKDHB SEZ6L2
ZMYND11 GRAMD2A UBP1 BBOX1 LOC729973 XKR6 C6orf120 C22orf42 GABRD RNF128 MAP2K4 FHAD1 PPIG IKZF5 DDIT4L CBLN4 COLEC10 MIB1 CNTN5 NPFFR2 GLRA3 BRMS1L HABP4 PARVB LRRIQ3
PHKG1 CYLD TSPAN33 IFIT1 PDIA3P1 CST5 MANBAL ALLC C1QTNF9 SLC27A4 CIB4 RSPO1 GLS SLC51A SHKBP1 SIDT2 RAB3IP TBL1Y SYNE3 DTWD2 GMPR CCDC126 MINDY4 GCAT ZSCAN18
VAMP1 EID2B DHRS2 DTNA MBNL1 TMEM17 CTCFL CYP2A6 UBL3 PRMT6 ATP6V0B OMG AHI1 GLUD1 TNNI3 STPG4 DNASE1L1 CHRNA9 UNC80 ATP13A2 NXT2 MCC NBDY TBC1D3F AIPL1
BCO2 MAP2K1 DRP2 ADAP1 DENND1C YTHDF3 ISOC2 HSPA1B MYEF2 SLC16A14 CIMIP5 NEDD8 CDH1 CRELD2 CLDN10 TSPAN7 HTR1D GPR17 CIITA DZIP1 AGGF1 SAMD3 SLC13A5 RRAGA CEMP1
DOCK10 AGPAT3 TIMMDC1 ENO3 WFDC1 RAB14 CLSTN3 ADGRA1 LYSMD1 PRSS1 SLC32A1 IL17B GAGE6 TATDN3 SPRYD4 CLINT1 KL APOE ABLIM3 ARNT2 BDNF-AS NAP1L2 RAB26 ATP2A2 TAF1B
TH RAB7A CCDC160 CORT THY1 PPARGC1B PTPRN USP51 MAD1L1 SEPHS1P1 KCTD8 NPY2R GLTP TMTC1 TFR2 SLC35E3 SLC7A11 FAM13B SRP14 APBA1 DACT3 POU2AF3 VSTM1 TMEM272 LINC01346
RNF217 IL15 GPAA1 SLC71A3P SNRPN OAZ1 ARHGAP22 JAK1 ZNF346 KDM1B PNMA3 PIK3CB DRC11 PIKFYVE CIDECP1 SEMA3G GSTA2 LGALS13 SYTL5 SCUBE2 ADAMTS8 RASSF4 NUDT16L1 PEBP1 NDUFA1
BNC1 TAB3 BEX4 EAF2 ENOX2 BLOC1S2 FDX2 SFT2D1 TFCP2L1 PLAC8 RD3 KIF5C SPATA31C1 BEX2 PTPRH LDHD TBC1D22A-AS1 LOC649294 LIX1 CTSD PHLDA3 TRIM3 MYO7B CCDC6 GCNT3
PNPLA8 ZNF214 PRKACA ATP5F1D TAF6L TMEM205 HSPB8 ATG2B GALNTL5 AP2M1 TERF1 NXPH2 CABLES1 CHM CCL18 PTPN5 PPP1R3D KCTD2 MOCS2 MT1F EMC2 SERTAD4-AS1 CHGA BHLHE41 KCTD17
TBC1D9 GZMB ATXN7L3B CHID1 TEKT1 BFSP1 CRYBB2P1 LGALS7B LOC100288570 GVINP1 BPNT2 SIX3 PNPLA6 RAB18 CENPVL1 EBAG9 AGT BORCS7 LMOD3 MIA LOC100128922 PIN1 RREB1 SEL1L2 AMACR
CA2 EMC7 GAL MEA1 VOPP1 DLK1 DUSP5 ENSA LONRF2 AGPAT5 NACC1 AKTIP KPNA1 STRN3 MYH15 SLC46A2 TNNT1 MAP3K21 FAAP100 PHPT1 DGCR6 SLC39A3 GGCT NCSTN AIFM1
PTPRQ COX10 SLFN5 TIPE1 CAMK2A RAB31 MUL1 METTL26 MAPK8IP1 UQCR10 NEK10 MRFAP1 MTX2 CARMIL1 HEY1 COLQ TRPM2 PPARGC1A MAOA SLC8B1 ADAM21 MKKS ELL3 GPR158 LOC728327
C1QTNF9B APOB TAF9 BANK1

Low expression (725):
BHLHA15, NR5A2, RNASE13, NEK8, PRR15L, PTCRA, FOXR1, BSND, VWA5B2, OR5H1, IZUMO1R, PTF1A, TNRC18, GPR78, MISP, SPNS2, ARHGAP27, PROKR1, ADAD2, PLCXD2, P2RY2, KLK6, KLHL33, PRSS57, OR6W1P,
KLHDC7B, LCE2D, LARP1BP1, HTR1B, SLC23A3, KRTAP12-2, IP6K3, LCN8, CLDN9, LOC100128843, SOAT2, DHX34, SPINK4, NCR3, DOK2, MRGPRX4, CRYGN, DEFB118, TNFRSF8, PLEKHG6, KLK11, RBPJL, ZNF833P, CABP4, FAM47C,
DEFB129, CDC50B, ECT2L, KRTAP4-12, CTRC, HCG27, LOC440173, LRRC15, KLK2, OR51M1, TTC22, MYBPC3, SLC6A18, S1PR3, RPL13AP17, LOC100132304, OR52W1, OR10G8, SSTR4, KLK3, MYO1H, DNAJB7, EOLA1-DT, LINC02880, ABCC11,
MAP1LC3C, CIB3, SPDEF, DCDC2B, KRTAP2-3, OR10C1, RXFP3, TP53TG5, ANKRD33, WNT3A, EVX1, SCGB1C1, PRSS58, HDAC10, OR10A4, OSTN, TUBA3E, CEBPE, TNFSF13B, PTGES2-DT, IRAK2, ACVRL1, DKFZP434F142, SERPINE1, CCR7,
PCDHGC5, CYP11A1, NAALADL2, LCE3B, APOBEC3D, LEFTY2, VWCE, ASTL, FAM90A27P, C11orf21, MAP3K11, CXCR3, ANO9, ATP4A, LOC284600, MAS1L, PNPLA5, OR6N2, KLHL11, OR4C15, KRTAP5-2, LINC00852, CCDC144NL, GPR35, FFAR3,
TTC24, KLK14, C1orf210, TCL6, XKR5, PITX3, SPATA31D3, SP7, KRTAP10-5, CELA2B, FGD2, ADAM33, CCR9, ABI3BP, MRGPRE, ZFTA, SLC36A3, OR10A6, ZSCAN10, AIRE, AGER, CCT8L2, C6orf15, B3GNT3, GIPR,
OR5V1, OR1D4, NFKBID, OR10K1, HSPB6, LRRC69, P2RY4, OR2M7, ABCC2, PVRIG, LOC100129104, ZNF529, OLMALINC, NTN5, SIRPG, BMP5, CILP2, SPANXN5, INSL4, EIF5AL1, TRABD, TRIM64EP, MIR1-1HG, PHETA1, KLHDC7A,
KRTAP20-1, KRTAP4-4, MUC12, ADAMTSL4, CLCNKA, OR2S2, MATN4, HMX2, OPTC, OPN1LW, KMT2D, SIGLEC5, ZNF264, MARCHF10, GJA5, HAP1, CLEC12A, TAS2R31, LOC100131315, LSR, IL17C, SLC11A1, FUT3, POM121L1P, HCRT,
UTS2R, LOC100289290, PLA2G12B, FAM180A, SPINT3, KRTAP6-2, WAS, CYP3A43, ACTL9, LOC100131943, GPR20, SPOCD1, LINC00608, LOC284412, KRTAP9-2, CLEC4E, BARX1, IRGM, TRPV5, INHBC, ZNF677, SNX20, SRMS, LOC393078, OR1J4,
PODXL, ITIH1, CD27-AS1, TMEM72, MYCN, CRB3, ZNF813, H4C7, DNAH1, SPDYC, CSF1, SSX5, ALX4, UTF1, ABCA12, CIMAP1A, SKI, TNNT2, SLFN14, PART1, PRAMEF7, R3HDML, PTPRC, NMUR2, SPRR2C,
ZNF16, PTGIR, CBLC, MUC2, SYCN, PI3, BEST4, NPY4R, IGHG2, KRTAP3-2, SPATA12, PRSS8, SLC4A5, KRTAP4-11, STKLD1, ARSH, LTA, ELOVL3, LINC00205, MYO1A, BMF, KRTAP3-1, S1PR4, LENEP, CLPSL1,
KRTAP19-1, CT62, ZNF296, DMWD, MCHR2-AS1, NTN3, LILRA6, DEFB123, NXF3, NEUROG3, MUC6, CELA1, C20orf181, RTP5, GREM1, CIDEA, DCAF10, ZBTB46, WFDC5, LOC729173, MAGEA12, HSPG2, PCP2, GPX2, OR11H12,
TLX2, SPRR1B, CFAP141, OR4X2, CLDN2, KLK7, COL6A6, SMIM1, LOC79999, VPREB3, TSPO2, DBX1, PTGER2, ZNF703, C4BPB, CCDC163, PSMB9, MYBPH, GPT, MROH1, SLAMF6, SLC22A12, NYX, HNRNPU, SLC34A1,
KRT4, KRTAP12-1, SFN, TUBAL3, LOC284009, SHISA7, TSHR, PRDM6, MSLN, EBI3, FOXB1, ZNF83, LRRC10, TRGV5, TNNT3, SLC17A9, TMPRSS2, OR8S1, PDCL3P4, CRLF2, KRTAP11-1, GALR3, ABHD12B, SLC6A17, SOFU1,
HAND1, OR6C65, KRTAP4-1, GZMM, SLC25A47, TREML1, SAXO5, UPK2, RIPK4, RPL3L, TMEM277P, TRIM10, GNB3, PADI2, OR52K2, HOXC11, OPN4, CBFB, OR1D2, PAQR7, PDE4C, OR7A17, TNFRSF10A, BROX, TMEM150B,
OR10V1, POU5F1, P2RX3, ADRB3, KRTAP12-4, FGF4, MYL4, KLF1, KCNK4, KIR2DS4, HOXD13, PRSS50, CSAG3, FHL5, LINC00663, GPSM3, LMAN1L, C22orf46P, VSIG2, MYL2, NLRP9, HBE1, CDC42EP1, FGF8, ZNF676,
ACTN3, LALBA, MYSM1, FFAR1, WAC-AS1, GABRR3, FLT4, SMCR8, ZNF611, FOXC2, SCML2, C9orf57, ZDHHC19, UBL4A, CYP4F8, UNC13D, LIMS2, CFHR5, SCRT2, PLEKHF2, GIPC3, PP12613, ATP4B, LOC644762, CASP16P,
GLB1L2, CYP4F12, CABP5, OR6T1, ADAMTSL5, FAM138F, NAIP, GAB4, SERPINA3, OR10H2, TPSAB1, OTOP2, WDR81, LRIT2, SCTR, ZNF468, AQP10, GPHB5, CSH1, TMEM179, DEFB1, SOX14, LTB4R, LIPE, IGFN1,
KRTAP10-7, LRTM3, LOC441528, LHB, OR1L3, KRTAP10-6, RAPH1, MIEF2, KCND1, KCNK15, PCGF2, HOXB13, MOGAT3, OR52L1, RC3H2, C2orf42, TCL1A, CISH, COX4I2, LINC01061, PARL, LCE3E, C20orf144, LY6G6C, TNF,
DKFZP434A062, LYZL1, OR4D11, KRTAP5-8, LOC389199, ABI3, CPLANE2, CLDN19, TAS2R60, PATL2, MSLNL, DHH, CABP2, ZNF496, SLC22A16, RCBTB1, IFNA16, ESM1, STARD8, LCN1, CLDN7, OR2A4, MARF1, AKNAD1, SRY,
OR7C2, C20orf141, C1orf116, SIRPB2, CYP1A2, ALOX15, NEK3, TBATA, KRTAP10-3, SCGB2A2, CTSE, LY6G6E, GHSR, PEX10, PDE6G, LOC100129434, ZNF814, ZNF479, SEMG2, IFNA4, PLA2G2D, PAGE1, AANAT, OR52R1, DOK7,
USP32P1, LOC642131, PANX3, ALOXE3, ZNF341, NMRK2, OAS2, WDTC1, NLRP4, TNXB, KRTAP5-9, ABCG8, ASB10, APBA3, OR8G2P, SLC47A2, LHFPL5, THAP10, C3orf22, LINC00315, TARM1, PIP, H3C2, DNAJB3P, ZNF862,
OSGIN1, PPP6R1, CROCCP3, KRTAP5-11, SCUBE1, ADRB1, H3-4, C2CD4A, LINC01002, OR51B5, SUFU, KCNG4, GOLGA2P3Y, MRPL52, RPL19, CEACAM7, NCR2, H3Y1, SLC6A20, SEBOX, LIME1, TRIM40, STGC3, PVALB, LPAL2,
GPX5, LINC00574, FCRL5, OR2Z1, KRT71, GFRAL, WFDC10A, CD3D, SPRY3, RNF207, OR1E1, PLEKHN1, ZNF56P, SIRPB1, MUC1, SIX5, OR13H1, FGFR4, OR2M1P, LOC390760, IFNA1, LOC100288367, CHRNB3, MAFG-AS1, KIF18B,
CKM, SLC10A7, XCR1, KRTAP6-1, H4C1, BCL7A, LINC00954, LINC00479, ZSCAN1, MYL10, CARNS1, TCF23, ADGRF3, DNAJB8, ZNF107, C4orf50, P2RY8, WDR77, TMEM71, ERN2, DIO2, OR7G2, SPRR4, NKX2-5, PLVAP,
SLAMF9, CD209, PRDM15, TSHB, MYO15B, NLRP1, KRTAP19-8, FLJ34521, FSCB, PEAR1, BICRA, OR4D2, NPC1L1, LARGE2, UBE2DNL, MYO1G, ACKR5, GHRLOS, SHOX, MMP7, SEC14L4, SSTR3, LOC100128288, CTSG, KRTAP20-3,
DEFB103B, CHRNB1, PRDM9, AJM1, CCL22, QSOX2, VGLL2, LOC730110, IGSF23, LINC01144, PROP1, TPSD1, MEFV, ZNF345, HMGCS2, ZNF761, TTTY14, POFUT1, RPS25, JOSD2, FOXD2, CETN1, TEKT4, TSACC, KLHL6,
PRB1, ICOSLG, CASS4, PABPC1P2, SACK1E, SLC35G5, TSKS, OR10G2, IL17A, UPK3B, TMEM151B, SCNN1D, MTNR1A, RPS4Y2, CSH2, RPRD2, RAPSN, DCT, LINC00174, OR6X1, MAGEA8, ZNF28, KRTAP19-2, GPR142, LOC441454,
C16orf78, MINK1, ATF6B, MYOG, LGALS9, OTUD7A, LCE1E, H6PD, TMEM278, KRTAP21-1, PSORS1C2, AQP7P1, ZNF667, TBX5, MYMK, STRN4, BIN3-IT1, SPINK7, C11orf42, C1orf226, SERPINA11, SMR3A, CLEC10A, ZNF383, PCARE
